5-hydroxydiclofenac
Homo sapiens, Harmonizome dataset CTD Gene-Chemical Interactions

A member of the class of phenols that is the 5-hydroxylated metabolite of diclofenac. (Chemical Entities of Biological Interest Ontology, CHEBI_59612)

Link: http://ctdbase.org/detail.go?type=chem&acc=C117715
Set type: chemical
Association: gene-chemical associations by manual literature curation
Measurement: association by literature curation

Genes (7):
CYP2B6, CYP2C18, CYP2C19, CYP2D6, CYP3A4, CYP3A5, GSTP1
